# spindle elongation

Organism: Drosophila melanogaster
Source: Gene Ontology annotations
Aspect: biological process
Evidence codes: IBA biological aspect of ancestor; IEA electronic annotation; IMP mutant phenotype

The cell cycle process in which the distance is lengthened between poles of the spindle.

Genes annotated directly (4):
- Klp67A (Kinesin-like protein at 67A): involved in, IMP PMID:20814910
- Klp3A (Kinesin-like protein at 3A): involved in, IMP PMID:14528012; IBA
- msps (mini spindles): involved in, IEA
- Klp61F (Kinesin-like protein at 61F): involved in, IBA

Further genes annotated to more specific terms (16):
- aurB (aurora B)
- borr (borealin-related)
- chb (chromosome bows)
- DCTN1-p150 (Dynactin 1, p150 subunit)
- Det (Deterin)
- Eb1 (Eb1)
- feo (fascetto)
- Incenp (Inner centromere protein)
- Mgtor (Megator)
- ncd (non-claret disjunctional)
- pav (pavarotti)
- RacGAP84C (Rac GTPase activating protein at 84C)
- Rok (Rho kinase)
- sofe (sister of feo)
- spas (spastin)
- tum (tumbleweed)

Identifier: GO:0051231
Parent terms: is a microtubule-based process; is a cell cycle process; part of spindle organization; part of nuclear chromosome segregation
Child terms with annotated genes: mitotic spindle elongation (17)
